ZNF230 (zinc finger protein 230)
Homo sapiens, ChEA3 tissue library, breast

Content: genes co-expressed with the factor in samples of this tissue

Co-expressed genes (300):
PGA3, GOLGA8R, ZNF426, TTLL2, FAM86B3P, HTR1D, PGA4, AC026369.1, TPK1, AC012454.4, PDE6C, RP11-347J14.4, SFTPB, CCDC38, IGHVII-26-2, FOXL2NB, RASSF5, RP11-353J17.3, RP11-560L11.1, SLC7A14, TBC1D3B, CUL1P1, CTD-2206N4.4, ZNF256, RP13-580B18.1,
RP11-471B18.1, LL22NC03-84E4.13, RP11-810P12.1, CTD-2197M16.1, KCNQ2, CEACAMP11, PPIAP19, RP11-19P22.6, TIMM21, NLRP12, SIGLEC8, RP5-965K10.3, AP000436.4, PANX3, HNRNPCL3, GFY, OTOL1, OR9I2P, RP11-260N14.1, RP11-347C12.8, FEN1P1, OR10A2, TRBV22-1, RP11-645C24.4, GTF2IP7,
AP005901.1, IGLV3-26, ST13P5, CTC-431G16.3, RP11-15J10.8, CLK4, RPSAP17, RP11-451O13.1, YWHABP1, RADIL, MTATP6P21, OR52P2P, OR7E15P, RP11-467J12.2, LMAN1L, RP11-335E14.1, CTD-2007F2.1, DNM1P49, RP11-2L13.1, OR7E1P, MARK2P13, RP11-431K24.2, DDX18P6, RP11-121C6.4, AC114755.4,
AC012362.3, MTCO3P41, SUB1P2, RP13-34L8.7, RP11-350G8.4, PCNAP1, HLA-DPA3, OR4F1P, ZNF557, SIGLEC18P, ALG1L13P, RP11-241I20.1, AC009500.2, RP11-435I10.6, CST11, RPL21P112, AC138647.1, IFNNP, WFDC13, RP11-1114A5.6, HMGB3P19, NME6, CSPG4P5, SPN, RGP1,
NOS2P1, RP11-822E23.5, AL022344.2, RP11-57A19.4, OR4N1P, RYR1, MTCO3P35, RP11-126F18.2, ART4, RP11-325P15.1, ZPR1P1, SCP2D1, SNRPGP3, PSMD10P2, RPS2P2, CYP4F24P, CYP4A26P, DSTNP2, MIOXP1, CEACAMP10, USP17L24, USP17L25, USP17L26, DUX4L7, TUBB2B,
BANF2, CD180, RP11-146P2.1, ENPP7P13, AC013442.1, NRBF2P4, OR2L3, RPL29P30, IGHVIII-26-1, RP11-547L9.1, RPL26P34, WBP1LP10, TRIM50, ZNF343, MLIP, KRT8P13, RP11-378I6.2, RP3-384D21.2, BSNDP4, DUSP5P2, GOLM2P1, RPL22P19, OR5D16, FTLP5, CHRND,
MTATP6P22, AGBL4, CHCHD4P3, TAS2R42, USP17L27, USP17L28, USP17L29, USP17L30, DNM1P34, CNOT4P1, KLF17P2, HIPK4, KIRREL3, ZNF684, RPS6P23, CR1, RP11-666O2.1, RP11-885B4.2, HNRNPA1P17, IGLV3-13, IGHVII-20-3, RP11-308D16.2, ZNF716, ADAM6, GSTM4,
AC105339.1, RP11-822E23.4, RP11-736K12.1, DEFB107A, ZNF549, TMPRSS11BNL, OR5B19P, CTD-3088G3.8, FOXN4, RP11-643N23.1, RPL31P47, CHCHD2P5, FOXN3P1, RP11-810K23.6, TMEM116, RP11-407N8.4, ZNF570, ZNF554, IFT20, CH17-8C20.4, RP11-395M19.1, FSCB, NPAP1P2, NAALADL1, PTPN20,
SLC16A1P1, CD5, KCNJ9, RP11-72M10.8, OR10AC1, TMEM114, LRRC37A7P, RP13-75G22.1, OR2N1P, TPTE2P3, NELFA, FAM90A17, RP11-153M7.1, TATDN3, RP11-457M11.6, RLBP1, XKR5, RPL4P1, RP11-51L5.4, REC114, KIR3DX1, RP11-174F8.1, ZNF19, CH17-333M13.1, RP5-1053E7.3,
TACR3, RP11-1109M24.15, GABRG3, OR11H6, RP11-627D16.2, RPSAP62, DUX4L20, DUX4L22, DUX4L23, DUX4L24, KIF2B, KRT18P2, MYOZ3, BIN1, ANKUB1, SLC22A8, LHX3, HAP1, OR7E105P, MTND5P25, RP11-697E2.12, OTOA, RP11-169L17.3, RP11-104C4.2, RP11-58E21.1,
RP11-274J7.3, SLC25A34, AC156455.2, RNF112, MTND6P6, RP11-566K19.5, OR51H1, DEFB107B, ANKRD45, RFPL4AP1, OR4C12, RP11-19P22.2, UBTFL1, ZNF454, ADAM3A, RP1-43O17.2, PNLIPRP1, RAB42, LRTM2, ELOA2, FBXO31, PGLYRP4, CH17-164J11.1, NPFFR1, ZNF707,
ELOC, LRRD1, RP11-15B24.3, AP000654.5, ISCU, GS1-111G14.1, TCF21, ZNF677, RP11-462H3.2, VENTX, KCNS2, SMIM31, KRTAP9-6, ATP1B4, MDS2, OR4X2, GFRA4, RP11-420A21.1, RP11-16O13.1, RP11-1016B18.1, PATE4, SPANXN2, MTND5P16, FAM110D, OR52E6
